Transcription factor: RFX7 (regulatory factor X7)
Species: Homo sapiens
Database: ChEA3 tissue library, colon
Content: genes co-expressed with the factor in samples of this tissue

Co-expressed genes (300):
KMT2A, CEP170, ZKSCAN8, WNK1, CBX5, SETD5, PRRC2C, ZNF609, CBL, GSK3B, QSER1, NFAT5, BPTF, OTUD4, HELZ, SLC35B4, MYCBP2, USP32, TANC2, ZMYM4, MTX3, PSME4, YLPM1, CTD-2010I16.1, SETD2,
CLASP1, ATXN7, MLLT10, HUWE1, ANKRD50, AKAP11, ASXL2, SPEN, ELK4, GATAD2B, LATS1, ZNF318, SLC36A4, BRAF, RP11-328C8.2, EPG5, USP24, CCDC88A, RBPJ, ZFHX2, R3HDM1, CDK12, BBX, ADNP, NIPBL,
NOTCH2, SACS, MED13L, KAT6A, JARID2, WWC2, TP53BP1, ZNF175, SON, SOS1, WDFY3, RNF111, VCAN, RC3H2, MOB1B, TLK2, UBR4, EP400, HIPK2, TEAD1, TASOR2, RBM26, JMJD1C, ZC3H13, AGO2,
HIVEP1, INVS, EP300, HMGXB4, BOD1L1, CREBBP, BRWD3, ZFHX4, WDR26, TNRC6A, ZBED6, MYSM1, DICER1, ASAP1, ANKRD17, NSD3, UBR5, TRIP12, BLTP3B, TET3, FBXO11, NCOA3, UBN2, PLCXD2, TRIM33,
SPIRE1, ERC1, KIF2A, RIMOC1, EBAG9P1, RNMT, ATXN2, ZFC3H1, FOXJ3, ATP11A, MACF1, MTCL2, PRRC2B, PTPN11, GCNT7, ZNF134, NSD1, LARP1, HIVEP2, WASF1, USP34, FMNL2, CSNK2A2, STX2, RP11-792A8.3,
MED13, PRPF8, CNOT6, MAP4K4, WAC, TRRAP, LARP4B, HEATR6, ATF7IP, ARID2, KANSL1, SETD7, RAB3GAP2, TAF3, PHC1P1, RUFY3, MAPK1IP1L, ZC3H7A, BPNT2, ACVR2B, YTHDC2, PIKFYVE, EIF2AK2, KMT2D, TNKS,
SIN3A, CDC73, IPO9, GPATCH8, EIF4G3, ZC3H11A, SCAF4, RNF182, TP53BP2, RAB11FIP2, ALMS1, SMARCC1, SYNCRIP, KAT6B, FRS2, DDX46, SCAF8, PRKD3, KDM3B, NSD2, NUP153, SRCAP, ARHGAP21, RSF1, NAV1,
CCDC6, CHML, YEATS2, ARID1A, CDK5RAP2, TLCD5, ASPH, PIK3CA, NF1, PAK2, ASH1L, BCLAF1, KLF12, NRDC, AC124914.3, SEPTIN11, ANKRD11, RPRD1A, AC090094.1, CAMSAP2, GOLGA8K, AHCTF1, OTULIN, SUPT6H, MECP2,
GRK3, ERCC6, MKI67, RANBP2, ANKRD40, U2SURP, RBFOX2, APC, PATL1, SCAF11, PGAM1P7, DSE, CCP110, NCOA6, HIPK1, GTF3C4, FUBP1, DROSHA, GCNT1P1, MTOR, DCAF7, GTF3C1, SLC41A1, ABI2, LSM12P1,
PHF8, POM121C, ATXN1L, CHD6, ZCCHC7, WDR35, CCSER2, NIN, MTRNR2L6, BDP1, UBAP2L, INPP5F, AIDA, FHOD3, BICD1, CSPP1, TSC1, ICE1, RNF169, FNBP4, MAP3K7, ZZZ3, SMG1, GREB1L, ABCC1,
ZNF280C, CHD8, ZDBF2, MBTD1, CNOT1, BACE1, MTMR9, PIK3C2A, BTAF1, DNAJC13, INO80, DDI2, ATRX, KATNAL1, EIF3A, NAP1L4P1, DENND4A, SNRNP200, NHLRC2, SETX, DDX42, VEZF1, TNIK, RP11-95J11.1, PTPN12,
DRC2, CTD-2339M3.1, SLC9B2, MDC1, BRD10, DDX18, ZNF652, MAP4, POPDC3, AFF4, ZBTB39, CHD2, AGO1, MAP3K2, FBXO30, TUT4, PCNX1, UBE4B, DCAF1, TPR, SCRN1, GXYLT1, KRR1P1, SIX4, CELF1
